Organism: Mus musculus (genes given as human orthologs)
Source: Harmonizome dataset Allen Brain Atlas Adult Mouse Brain Tissue Gene Expression Profiles
Set type: tissue
Association: gene-tissue associations by differential expression of gene across tissues
Measurement: gene expression by in situ hybridization

High expression (367):
ACAD11, TYW2, KLHDC7A, MRGPRF, GMPR, ASB14, EPHB2, SLCO2B1, PLCB3, GPATCH11, PIGO, TTI2, CREB3L2, DIS3, DDX52, ZBTB25, QTRT2, FKBP2, NSD1, CCDC68, NOD1, UBE2R2, NUP54, COMTD1, TRIM72,
URB2, ZNF326, NKRF, CHMP3, GPR107, GPR143, MPLKIP, BBS2, KCNJ1, PAX8, TIMM9, GSTM3, RNF223, LYSMD1, GLIS2, KRT13, CLDN14, PSTK, ADAM23, RUVBL2, DDX51, KCND1, ASIC5, BTBD2, SCGB3A1,
ARB2A, SLC7A7, LIN54, GP6, MRPL47, COL14A1, SMAD6, JAKMIP2, TEKT5, SS18L2, TERB2, DIPK1A, TMEM102, DCUN1D4, SALL4, DBX2, TMEM87A, FMO3, UBR1, SYT3, GJA3, SLC9D1, CD151, SMU1, OR13G1,
SYNCRIP, ZNF169, STK31, LOC390937, CSNK1G2, SFTPC, AKTIP, MRE11, MMP21, TAS2R60, LIPE, TRARG1, EHF, BEND6, PCSK7, MSH2, GGA3, LRP2, EDA2R, SPAST, SLC37A4, ADAM9, FBXO7, TCAIM, FARSB,
MTPAP, CYP7A1, HIKESHI, PTGES3, TMEM80, SCAMP1, SGCB, IHH, NAALADL1, AEN, GALNT12, GNE, ZNF444, PNKD, EIF4B, GLRA4, MMP13, AGAP1, SPINK5, LSM3, ZDHHC1, MARF1, CA1, ZBTB1, PARP16,
DPCD, WDR7, RND1, TIGD4, PPP1CB, SIT1, DTX2, ENO3, CMPK2, MOB2, ALKBH6, ZNF519, CEP290, YTHDF3, ANXA2, CASP14, OOEP, HPD, EHMT2, ZSCAN22, DSCC1, CHAT, CDK2AP1, SLURP1, MRPL22,
ITPR3, FASTKD1, CAND1, ADAMTS17, TMEM86B, FBXO5, FDX1, UFSP2, NARS1, WDR81, TLR8, SLC27A2, SURF2, SEC14L4, CD2AP, GLB1L3, DNAJC25, VWA2, SGCA, ACBD3, RFK, THOC7, HAGHL, DOP1B, SIAH3,
CRBN, AMER1, FLNC, RGP1, ZC2HC1A, FARSA, ERICH6B, WDR5B, LSM4, STEAP4, DCP2, MRPL20, STPG3, CPN2, CREBL2, GSDME, GLRB, EPC2, DMXL1, MRPL10, TMEM260, PAX2, PRSS37, NR1H2, NIPA1,
NR2C2AP, NAP1L4, TM2D1, HJURP, SPATA31F1, THEM6, CEP250, CHPF, LATS1, ADAM7, TATDN1, TMEM25, MSANTD3, G0S2, BABAM2, DCAF15, NCCRP1, KDM6B, PIGQ, BCL6B, BRI3, TNK2, DTWD2, PAIP2B, SCAPER,
NDUFA9, LDAH, PCDHGA3, ARHGAP15, GPR18, CPNE1, KPNA1, TYMS, ALMS1, LRRC61, SDHD, TSSK3, NINJ1, HOXC11, LRRC27, N4BP2, CCDC42, FAIM2, EIF5, P2RY2, SCAMP3, MAP1LC3B, ZNF618, MRPS10, MAPK8IP1,
APMAP, NKIRAS1, LGI3, FTSJ1, MAP2K7, POLH, CAMKK1, E2F6, ASPG, PRMT1, MRPL43, PTPRCAP, KCNS3, TGM1, SAXO6, TCIRG1, B9D1, RPAIN, SCN1A, MYH3, FPGS, DNMT3A, MRPL51, ZMYM2, RND2,
RPL37, BTBD16, AIP, CD109, ATIC, CNNM2, LOC101928761, BPIFC, C1R, TTBK2, GSDMD, HACD4, MAP3K11, TREX2, ANKRD27, EXOC2, LARP7, TLK2, G6PC2, GMPPA, APOBR, FGF20, USP33, PEX16, PHOX2B,
EIF2AK1, AOC2, PIGB, HAAO, CAPRIN1, MVB12B, TIMM23, SEC31A, FBXO33, TRMT1L, UBLCP1, CFAP221, DTD1, CDAN1, ADAM33, ERCC5, MAGEA11, BIN1, ALS2CL, PLEKHN1, SMIM19, RAB32, SLC38A12, PDCD11, GADD45GIP1,
IL7, NEUROG3, IRAK1BP1, TTK, ARL4C, CCDC102A, PLAAT5, OR8D4, HDX, CYP2R1, CELSR2, SLC4A8, RNF157, TMEM81, CRYGN, ZNHIT1, ABCB9, NDUFB10, ARHGEF11, TAOK3, RAB5A, HMGXB3, SOWAHD, MFSD1, SLC9A7,
AANAT, YARS1, APLP1, ZCWPW1, GPR157, MRS2, CHD6, OSGEPL1, BLMH, ARL14EPL, ABCF1, GBGT1, ZCCHC2, REPS1, MRPS22, NRF1, BORA

Low expression (321):
SCARF1, FRMPD2, ASPN, NPFF, CSF2RA, CYYR1, HK3, PRRC1, TPD52, PCDHGA6, LZIC, ACSS1, TTLL6, FXYD1, CCNG1, NUPR1, GPR132, LSM6, TMEM119, SYTL4, C1QTNF2, GPR26, WIPF1, OSGEP, PNLIPRP2,
RGMA, CHD1, IGFBP1, ZNF354A, PCK1, GPR161, RBBP8, TOM1L1, RBPMS, PIP5K1A, EIF4EBP1, CYP7B1, RASSF1, GPX7, LSR, FSHR, OR5J2, RTP2, KRT15, OSBPL3, FOS, ICAM2, CIMIP6, SLC25A35, TMEM95,
UCMA, GPC6, EPOR, GOLGA2, SPNS3, SMTN, CD19, EMC2, CD300E, APOLD1, EMP3, SEC63, OXCT1, CLDN18, RCN3, GPR146, KMO, RIPOR2, FBXW4, C16orf96, ZIC2, SPAG8, CCL25, SLC1A3, OTUB2,
UBE2T, LLGL2, C3orf52, OR6A2, C8orf76, CD79A, XRCC4, LYG1, CXCL12, FCSK, FAM162B, STON1, CTDSPL, ALDH6A1, STXBP2, TBC1D21, FBLIM1, IFI44L, C1orf54, LGR6, UHRF1, ACVR2A, SPHK2, SERPINA7, PLEK2,
C1QC, RDH5, SURF4, CCBE1, OR52I2, SUCO, PDX1, FCER1G, ISLR, AKT2, GPR15, RHOBTB2, PRSS57, GRM1, TMEM237, MAD2L1, CES4A, SMAD2, SLC26A2, LYSMD3, SLC26A11, KIF4A, SUCLG2, PPRC1, PDZD11,
BICDL2, TSNAX, LAG3, CYP20A1, SRSF9, ADGRD1, TMEM168, TRPC7, MCOLN2, LOC102288414, KRI1, F3, SELENOV, PCCA, FBXO48, ILK, IFT38, LRG1, FERMT1, USP2, SH3YL1, CYBB, SLC25A38, SNX33, HMGCR,
SNX15, TXNDC2, FANCC, MAP7D3, PRDM9, CDC6, COL1A1, RTCB, SSR3, SDC3, GLCE, ALG3, ANAPC16, CCN1, IVNS1ABP, C1QTNF9B, ALOX12, WDPCP, CNFN, RGL3, TINAGL1, RAI14, CD68, CCSAP, PNPLA1,
RNF169, BORCS7, VWA3A, ARL4A, SLC2A13, LCN10, CASP7, SUMO2, CNTNAP3, MFSD11, MARCKSL1, SLC14A2, MYOM3, HM13, WFDC1, MCM3, AMACR, SLCO2A1, ZPLD1, AQR, KRT8, SND1, PRR14, LAMC1, ATF5,
BTNL2, NR3C1, TMEM185B, MMP14, JAM2, CD28, OR11L1, SH3BP2, EXOC6, DNASE1L3, NR2F1, NDST1, IL10RB, SLC9A3, OCIAD2, SMAGP, CPNE2, KDM3A, C11orf91, GPR20, SLC6A20, UGT2B7, PLTP, ZNF280B, PCDHGC3,
ISX, NUBP2, UNK, CBY1, CYP4F12, MCFD2, SLC12A7, LYPLAL1, HOXA3, XPO1, CHP2, PCDHGA7, OIT3, WLS, GNPAT, NCOR1, SDCCAG8, LIPM, IYD, AS3MT, COMMD3-BMI1, AKR1C4, ZKSCAN5, CFAP95, MTPN,
RNF2, GLI2, SERGEF, RFX4, TWIST2, RAG1, CDK5, RILP, PLAC1, RSBN1, RNF212, SEMA3B, MLIP, RTL6, CLDN6, ZFP36L1, RASAL3, INPP1, DCST1, CAV3, KCNG3, MMD, FOXF2, LPCAT3, ARL11,
MYOD1, ZNF565, DSTN, KLF4, UGT2A2, PLB1, ACOX1, KITLG, NCKAP1L, FANCB, INMT, SPATA2, RING1, CATSPERG, IRX1, SYT1, DDO, ZNF346, BTG2, LRRC40, GRIK4, PIRT, LRRK2, LSM11, MYO1B,
IFT56, FCGR1A, TAP2, POLR1G, SMTNL2, MLF2, RASD2, MATN4, PAX6, RFLNB, ABI1, NNMT, NOS3, AQP7, STMN1, TXNDC11, DCLRE1A, POLR3H, NECAP2, ESYT2, DAPP1

Gene set: r6 part of dorsal parvicellular reticular formation
